Organism: Saccharomyces cerevisiae
Source: YeastCyc, ConsensusPathDB

Genes (5):
- GRX4 (monothiol glutaredoxin GRX4)
- GRX2 (dithiol glutaredoxin GRX2)
- GRX5 (monothiol glutaredoxin GRX5)
- GRX3 (monothiol glutaredoxin GRX3)
- GRX1 (dithiol glutaredoxin GRX1)

Pathway: glutathione-glutaredoxin redox reactions
